Relations of Homo sapiens SAA2 in curated interaction databases, through Pathway Commons

SAA2 interacts with APOA1 (BioGRID) [PMID 11991719]; CIDEB (IntAct/BioGRID) [PMID 32296183]; COL4A2 (HPRD) [PMID 8995276]; COL4A3 (HPRD) [PMID 8995276]; COL4A4 (HPRD) [PMID 8995276]; FPR1 (HPRD) [PMID 10753626]; HNF4A (BIND) [PMID 14988562]; LAMA1 (HPRD) [PMID 8995276]; SAA1 (BioGRID) [PMID 33961781]; SELENOS (HPRD) [PMID 12031974]; TEAD2 (IntAct/BioGRID) [PMID 27107012]; TIMM10 (BioGRID) [PMID 33961781]; UBE2U (BioGRID) [PMID 33961781].